Gene set: regulation of synapse organization
Species: Homo sapiens
Database: Harmonizome dataset GO Biological Process Annotations 2023
Description: Any process that modulates the physical form of a synapse, the junction between a neuron and a target (neuron, muscle, or secretory cell). (Gene Ontology, GO_0050807)
Link: http://amigo.geneontology.org/amigo/term/GO_0050807
Set type: biological process
Association: gene-biological process associations from curated gene annotations
Measurement: association by literature curation

Genes (26):
- SLITRK4 (SLIT and NTRK like family member 4)
- MDGA1 (MAM domain containing glycosylphosphatidylinositol anchor 1)
- CDKL5 (cyclin dependent kinase like 5)
- YWHAZ (tyrosine 3-monooxygenase/tryptophan 5-monooxygenase activation protein zeta)
- TNF (tumor necrosis factor)
- CTNNA2 (catenin alpha 2)
- ARHGAP22 (Rho GTPase activating protein 22)
- WNT5A (Wnt family member 5A)
- CHRNB2 (cholinergic receptor nicotinic beta 2 subunit)
- KLK8 (kallikrein related peptidase 8)
- SLITRK2 (SLIT and NTRK like family member 2)
- WNT3A (Wnt family member 3A)
- ABL1 (ABL proto-oncogene 1, non-receptor tyrosine kinase)
- GRIPAP1 (GRIP1 associated protein 1)
- SETD5 (SET domain containing 5)
- TANC1 (tetratricopeptide repeat, ankyrin repeat and coiled-coil containing 1)
- EPHA4 (EPH receptor A4)
- RAB17 (RAB17, member RAS oncogene family)
- RAP2A (RAP2A, member of RAS oncogene family)
- NEDD4 (NEDD4 E3 ubiquitin protein ligase)
- CAMK2B (calcium/calmodulin dependent protein kinase II beta)
- CTTNBP2 (cortactin binding protein 2)
- MEF2C (myocyte enhancer factor 2C)
- CLN3 (CLN3 lysosomal/endosomal transmembrane protein, battenin)
- IL1RAPL1 (interleukin 1 receptor accessory protein like 1)
- PDLIM5 (PDZ and LIM domain 5)
